# Biventricular Hypertrophy

Organism: Homo sapiens
Source: Harmonizome dataset DisGeNET Gene-Disease Associations
Set type: disease
Association: gene-disease associations curated from genetic association studies
Measurement: genetic association by data aggregation from genome-wide association and other genetic association studies

Genes (10):
- RAF1 (Raf-1 proto-oncogene, serine/threonine kinase)
- MT-ND5 (mitochondrially encoded NADH dehydrogenase 5)
- USP9X (ubiquitin specific peptidase 9 X-linked)
- TALDO1 (transaldolase 1)
- ATP6V1E1 (ATPase H+ transporting V1 subunit E1)
- MYBPC3 (myosin binding protein C3)
- CYB5R3 (cytochrome b5 reductase 3)
- TNNC1 (troponin C1, slow skeletal and cardiac type)
- PRKAG2 (protein kinase AMP-activated non-catalytic subunit gamma 2)
- TTN (titin)

Link: https://www.disgenet.org/browser/0/1/0/C0281788
